Organism: Homo sapiens
Source: Enrichr library Enrichr Users Contributed Lists 2020
Set type: gene lists contributed by users
Resource: https://maayanlab.cloud/Enrichr

Genes (35):
- KDM4E (lysine demethylase 4E)
- AMOTL1 (angiomotin like 1)
- PIWIL4 (piwi like RNA-mediated gene silencing 4)
- KDM4D (lysine demethylase 4D)
- PANX1 (pannexin 1)
- TRPC6 (transient receptor potential cation channel subfamily C member 6)
- CNTN5 (contactin 5)
- CEP295 (centrosomal protein 295)
- MRE11 (MRE11 double strand break repair nuclease)
- ENDOD1 (endonuclease domain containing 1)
- MTNR1B (melatonin receptor 1B)
- MED17 (mediator complex subunit 17)
- CCDC82 (coiled-coil domain containing 82)
- CWC15 (CWC15 spliceosome associated protein)
- GPR83 (G protein-coupled receptor 83)
- PGR (progesterone receptor)
- FAM76B (family with sequence similarity 76 member B)
- VSTM5 (V-set and transmembrane domain containing 5)
- FUT4 (fucosyltransferase 4)
- ARHGAP42 (Rho GTPase activating protein 42)
- KDM4F (lysine demethylase 4F (putative))
- SMCO4 (single-pass membrane protein with coiled-coil domains 4)
- TAF1D (TATA-box binding protein associated factor, RNA polymerase I subunit D)
- IZUMO1R (IZUMO1 receptor, JUNO)
- ANKRD49 (ankyrin repeat domain 49)
- SLC36A4 (solute carrier family 36 member 4)
- DEUP1 (deuterosome assembly protein 1)
- CEP57 (centrosomal protein 57)
- SESN3 (sestrin 3)
- SRSF8 (serine and arginine rich splicing factor 8)
- MTMR2 (myotubularin related protein 2)
- HEPHL1 (hephaestin like 1)
- FAT3 (FAT atypical cadherin 3)
- MAML2 (mastermind like transcriptional coactivator 2)
- JRKL (JRK like)

Gene set: 11Q Del
